sulfide oxidation
Canis lupus familiaris, Gene Ontology annotations

The chemical reactions and pathways resulting in the conversion of sufide to sulfite or sulfate.

Identifier: GO:0019418
Synonyms: hydrogen sulfide catabolic process; sulphide oxidation
Parent terms: is a sulfur compound metabolic process
Aspect: biological process
Evidence codes: IEA electronic annotation

Genes annotated directly (1):
- SQOR (sulfide quinone oxidoreductase): involved in, IEA
